Organism: Mus musculus
Source: DIANA-TarBase v9

Targets supported by HITS-CLIP (2):
Mdfic, Dnajc7

microRNA: mmu-miR-6715-5p
